# N,N-dimethylaniline monooxygenase activity (GO:0004499)

Organism: Homo sapiens
Source: miEAA, GO Annotations indirect mature

microRNAs (30):
- hsa-let-7a-5p
- hsa-let-7b-5p
- hsa-let-7c-5p
- hsa-let-7d-5p
- hsa-let-7e-5p
- hsa-let-7f-5p
- hsa-let-7g-5p
- hsa-let-7i-5p
- hsa-miR-1287-3p
- hsa-miR-134-5p
- hsa-miR-196a-5p
- hsa-miR-196b-5p
- hsa-miR-26b-5p
- hsa-miR-3118
- hsa-miR-3136-5p
- hsa-miR-320a-3p
- hsa-miR-3614-3p
- hsa-miR-4266
- hsa-miR-4439
- hsa-miR-4458
- hsa-miR-4500
- hsa-miR-4513
- hsa-miR-4695-5p
- hsa-miR-4779
- hsa-miR-6073
- hsa-miR-651-5p
- hsa-miR-6855-3p
- hsa-miR-6857-3p
- hsa-miR-888-3p
- hsa-miR-98-5p
